# D-arabinono-1,4-lactone oxidase activity

Organism: Aspergillus nidulans FGSC A4
Source: Gene Ontology annotations
Aspect: molecular function
Evidence codes: IBA biological aspect of ancestor; IEA electronic annotation

Catalysis of the reaction: D-arabinono-1,4-lactone + O2 = dehydro-D-arabinono-1,4-lactone + H2O2 + H+.

Genes annotated directly (3):
- ANIA_02192 (uncharacterized protein): enables, IBA
- ANIA_02835 (uncharacterized protein): enables, IEA
- ANIA_00836 (D-arabinono-1,4-lactone oxidase): enables, IBA; IEA

Identifier: GO:0003885
Parent terms: is a oxidoreductase activity, acting on the CH-OH group of donors, oxygen as acceptor
